PMC7950242-aging-13-202536-s002.xlsx-dn LFH Vs LFN-Unnamed 1
Homo sapiens, Enrichr library Rummagene signatures

Study: PMC7950242
Set type: gene sets mined from supplementary tables of open-access papers
Resource: https://rummagene.com/

Labelled down (1899):
AASDH, AASDHPPT, ABCA13, ABCA7, ABCB1, ABCC8, ABCC9, ABHD12, ABHD6, ABI1, ABL2, ABLIM2, ABRA, ACAP1, ACD, ACHE, ACOT8, ACSF2, ACSL6, ACTA2, ACTG2, ACTN2, ADAM19, ADAM28, ADAM8,
ADAMTS1, ADAMTS18, ADAMTS3, ADAMTS4, ADAMTS9, ADAMTSL5, ADCK2, ADCK5, ADCY1, ADD2, ADGRA3, ADGRB1, ADGRE1, ADGRF5, ADGRG3, ADGRG6, ADGRL1, ADM, ADPRHL1, ADPRS, ADRA1A, ADRM1, AFF2, AGER, AGO4,
AGRN, AGT, AIFM1, AIFM3, AIM2, AJAP1, AK5, AKAP12, AKAP6, AKAP7, AKIP1, AKNAD1, ALAD, ALAS1, ALAS2, ALB, ALDH1A2, ALDH1B1, ALKAL2, ALOX5, ALOX5AP, ALPL, ALX4, AMOT, AMPD3,
ANAPC10, ANGPT1, ANK1, ANKDD1A, ANKRD13B, ANKRD13C, ANKRD16, ANKRD26, ANKRD29, ANKRD33B, ANKRD6, ANKS1B, ANLN, ANO1, ANO2, AP2S1, AP4M1, AP5S1, APOBEC3B, APOBEC3D, APOBEC3F, APOBEC3G, APOBEC3H, APOBR, APOE,
APOLD1, AQP9, ARAP2, ARC, ARHGAP15, ARHGAP20, ARHGAP24, ARHGAP25, ARHGAP4, ARHGAP9, ARHGDIB, ARHGEF18, ARHGEF25, ARHGEF33, ARID1B, ARID2, ARID5A, ARID5B, ARL15, ARL4C, ARL5B, ARMC6, ARMH1, ARNT2, ARPC4,
ARPIN, ARSI, ASB9, ASCC1, ASL, ASPM, ASRGL1, ASXL3, ATAD3A, ATAD3B, ATAD3C, ATF3, ATF5, ATF7IP2, ATG10, ATG101, ATG16L1, ATG16L2, ATG3, ATG4A, ATP1B3, ATP2A3, ATP5F1D, ATP5MF, ATP5MJ,
ATP5PF, ATP6V0B, ATP6V1C2, ATP6V1E2, ATP8B1, ATP8B4, ATP9B, ATXN7, AVPR1A, B3GNT5, B4GALT3, BAG1, BAIAP3, BANP, BARD1, BASP1, BATF, BATF3, BAX, BBIP1, BCL11B, BCL2A1, BCO1, BCORL1, BEST1,
BID, BIRC3, BLVRB, BMAL1, BNIP1, BOLA3, BPGM, BPI, BPIFC, BRAT1, BRCA1, BRD1, BRICD5, BSN, BTBD10, BTG2, BTG3, BUD13, BYSL, C1QTNF1, C1QTNF9, C1QTNF9B, C2CD4B, C4A, C4B,
C4B_2, CA1, CA4, CACNA1A, CACNA1C, CACNA1H, CACNA2D2, CACYBP, CALD1, CAMK2A, CAMK2G, CAMP, CAPN11, CAPN5, CAPN6, CARD10, CARD11, CARD9, CARMIL2, CASKIN2, CASP1, CASP4, CASP5, CASP7, CASP8,
CASQ2, CASTOR1, CASZ1, CATSPERT, CAVIN2, CBARP, CBX2, CBX4, CC2D1B, CCDC12, CCDC125, CCDC136, CCDC183, CCDC61, CCDC7, CCDC77, CCDC85C, CCDC88B, CCDC9, CCL17, CCL2, CCNF, CCNJL, CCNL1, CCNT1,
CCNYL1, CCNYL2, CCNYL3, CCRL2, CCSER1, CD101, CD19, CD2, CD200, CD226, CD247, CD300A, CD300E, CD300LF, CD37, CD3E, CD48, CD53, CD6, CD7, CD82, CD83, CD8A, CD96, CDC14A,
CDC20, CDC26, CDC37, CDCA7, CDCA7L, CDH1, CDH24, CDIN1, CDK1, CDK18, CDK5R1, CDKN1A, CDKN1C, CDPF1, CEACAM1, CEACAM5, CEACAM6, CEACAM7, CELSR2, CEMIP2, CENPK, CENPU, CENPV, CENPW, CENPX,
CEP120, CEP131, CEP19, CEP20, CEP57, CEP57L1, CEP85L, CES4A, CFAP161, CFAP251, CFAP410, CFAP58, CFP, CH25H, CHAF1B, CHD5, CHL1, CHRM3, CHRNA10, CHRNE, CHST11, CHST15, CHST2, CHTF18, CIB1,
CISD2, CISH, CIT, CITED4, CKMT2, CLCA2, CLEC12B, CLEC16A, CLEC4A, CLEC4E, CLEC4F, CLIC5, CLSTN2, CMPK2, CNN1, CNN2, CNOT6, CNTFR, CNTN1, CNTN3, CNTNAP3, CNTNAP3B, CNTNAP3C, COCH, COL4A6,
COQ7, CORO1A, CORO7, COX10, CPA3, CPAP, CPEB1, CPLX1, CPS1, CPSF4, CPVL, CR1, CR1L, CRABP1, CRADD, CRB1, CRIP3, CRISPLD2, CRMP1, CRYBG1, CSDC2, CSF2RB, CSF3, CSF3R, CSGALNACT1,
CSK, CSRNP1, CST7, CSTA, CSTF2, CTDP1, CTF1, CTLA4, CTNNA3, CTSC, CTSG, CTSS, CTTNBP2, CTXN3, CUL2, CX3CL1, CXCL1, CXCL2, CXCL3, CXCR1, CXCR2, CXCR4, CXXC4, CYB5D1, CYB5R2,
CYB5R5, CYBA, CYCS, CYP11A1, CYP39A1, CYP4F3, CYS1, CYTH1, DAB2IP, DACT1, DAGLB, DALRD3, DAPP1, DAXX, DCAF12, DCAF12L1, DCAF12L2, DCAF4, DCAF4L1, DCAF4L2, DCLK2, DCLRE1C, DCST2, DDIT3, DDR1,
DDX54, DEDD2, DEF6, DEF8, DEFA5, DENND10, DENND10P1, DENND2D, DENND4A, DEPDC7, DERA, DES, DGKB, DGKD, DGKG, DHH, DHODH, DHRS13, DHRS4, DHRS4L1, DHRS4L2, DHRS7B, DHTKD1, DHX58, DIO3,
DIPK1B, DLEC1, DLG3, DLG4, DMAC2, DMGDH, DMTN, DNAAF11, DNAAF5, DNAJC18, DNAJC6, DNASE1L3, DNER, DNPEP, DNPH1, DOCK2, DOK5, DOK6, DOLK, DPEP2, DPF3, DPH1, DPP8, DPY30, DRAM1,
DSC3, DTD2, DTL, DTNA, DTX1, DTYMK, DUS3L, DUSP10, DUSP26, DUSP5, DUSP8, DYNLT4, DYSF, E2F5, EBF4, ECSCR, EDNRA, EEF2KMT, EFHC2, EFHD2, EFNB2, EGR1, EGR2, EGR3, EHD1,
EID2, EIF4EBP1, ELANE, ELL, ELOVL5, EMB, EMC2, EMCN, EMID1, EML4, EMSY, ENC1, ENKD1, ENO3, ENTPD2, ENTPD3, ENTREP1, EPAS1, EPB41L1, EPM2A, EPN1, EPX, ERBB3, ERCC6, ERGIC2,
ERMN, ERO1B, ESM1, ESRRA, ETV3, ETV5, ETV6, EXOC3L1, EXOSC5, EYA1, F2RL3, FAM107A, FAM110B, FAM13C, FAM162B, FAM171A2, FAM53C, FAM76B, FAM86B1, FAM86B2, FANCE, FANCF, FAR2, FARSA, FASTKD3,
FAT3, FBN2, FBRSL1, FBXL13, FBXL22, FBXL8, FBXO16, FBXO27, FBXO39, FBXO6, FCER1A, FCGR1A, FCGR1BP, FCGR2A, FCGR3A, FCGR3B, FCHO1, FCMR, FCN1, FCN2, FCRL1, FCRL2, FCRL3, FCRL5, FECH,
FEN1, FERMT3, FES, FGD3, FGF12, FGF17, FGF7, FGFBP3, FGGY, FGR, FHIT, FILIP1, FILIP1L, FKBPL, FLAD1, FLNC, FLOT2, FLT4, FMC1, FMC1-LUC7L2, FMNL1, FNDC4, FOSB, FOSL1, FOSL2,
FOXN2, FOXO4, FOXO6, FPR1, FRAT1, FRAT2, FRMD8, FRMD8P1, FRS2, FUOM, FUT1, FUT7, FUZ, FXYD3, FZD3, GAB2, GAB4, GABRR2, GAD1, GALNS, GALNT14, GALNT6, GARIN4, GATA2, GATA6,
GATM, GBP1, GBP2, GBP3, GBP5, GCA, GCNT2, GCOM1, GDF11, GDF15, GEM, GEMIN5, GFI1, GFI1B, GFRA1, GFUS, GHDC, GHRL, GINS1, GIPC1, GIPC2, GIPC3, GJA1, GLA, GLIS1,
GLT1D1, GMFG, GMNN, GMPR, GMPR2, GNG2, GNG4, GNPDA2, GP5, GPAA1, GPN2, GPR162, GPR183, GPR27, GPR65, GPR83, GPSM3, GPX8, GRAMD1B, GRB2, GREB1L, GREM2, GRHL1, GRID2, GRIN2A,
GRK2, GRK6, GRPEL2, GTF2A1L, GTF2F1, GTF2IRD1, GTPBP8, GUCY1A1, GUF1, GZMB, GZMH, H1-5, H2AC4, H2AC8, H2BC5, HACD1, HAGHL, HAL, HAPLN2, HAUS4, HAUS5, HBA1, HBA2, HBB, HBD,
HBE1, HBG1, HBG2, HCAR2, HCAR3, HCFC2, HCLS1, HCST, HDDC3, HDGFL3, HEATR6, HEBP2, HECW1, HELZ2, HERC2, HEXIM1, HEXIM2, HGD, HGF, HK3, HLA-DQA1, HLA-DQA2, HLX, HMBS, HOPX,
HOXA7, HP, HPR, HPS5, HSCB, HSD17B10, HSD17B3, HSH2D, HSPB6, HTATIP2, HTR4, HTRA4, HVCN1, HYAL3, HYDIN, ICAM1, ICAM4, IDH3B, IDO1, IER2, IFFO2, IFI30, IFIT2, IFIT3, IFT54,
IGF2BP3, IGFBP3, IGFLR1, IKZF3, IL10RA, IL15, IL15RA, IL17RA, IL17RD, IL18BP, IL18RAP, IL1B, IL1R2, IL1RN, IL20RB, IL33, IL4I1, IL4R, IL6, IL6R, IL7R, INCA1, INPP5J, INPP5K, INTS12,
INTS4, IQCC, IQCK, IQCN, IQGAP2, IQSEC3, IRAK1, IREB2, IRF1, IRF4, IRF7, IRF8, ISG15, ISG20, ISYNA1, ITGA8, ITGAL, ITGAM, ITGAX, ITGB2, ITGB6, ITGB7, ITIH4, JADE3, JAK3,
JAML, JAZF1, JMJD7-PLA2G4B, JPH2, JUN, JUNB, JUND, KANK3, KBTBD11, KBTBD2, KBTBD4, KBTBD8, KCNA1, KCNA5, KCNAB1, KCNE1, KCNE3, KCNH2, KCNJ14, KCNJ15, KCNJ2, KCNJ8, KCNN3, KCNT2, KCTD1,
KCTD15, KDM6B, KEL, KIF21B, KIF3C, KIF9, KIFC1, KIT, KITLG, KLF1, KLF11, KLF7, KLHL17, KLHL18, KLHL25, KLHL32, KLHL33, KLHL38, KLHL6, KLKB1, KLRG1, KMT5C, KNDC1, KPNA2, KPNA4,
KPTN, KRCC1, KRT13, KRT14, KRT15, KRT17, KRT222, KRT4, KRT5, KRT6A, KRT6B, KRT6C, KRT8, L3MBTL3, LACC1, LAIR1, LAIR2, LAMA3, LARS2, LAT, LAT2, LCN2, LCORL, LCP1, LCP2,
LDB3, LDLR, LDLRAP1, LDOC1, LEMD3, LGALS12, LGALS2, LGI4, LIF, LIG1, LILRA1, LILRA2, LILRA3, LILRA4, LILRA5, LILRA6, LILRB1, LILRB2, LILRB5, LIMK2, LIN7A, LITAF, LMNA, LMNB1, LMOD1,
LOXHD1, LPAR5, LPCAT4, LRFN1, LRG1, LRP3, LRPPRC, LRRC10B, LRRC17, LRRC25, LRRC32, LRRC4, LRRC45, LRRC46, LRRC4B, LRRC8B, LRRN2, LRWD1, LST1, LTB, LTF, LY9, LYN, LYPD3, LYRM1,
LYRM9, LYSET, LYSMD2, LYZ, MAB21L2, MACROH2A2, MAD1L1, MAFF, MAL, MAMLD1, MAP1LC3A, MAP3K12, MAPK11, MAPK4, MARCHF8, MARS2, MAS1, MAST4, MBNL3, MCM2, MCM4, MCM5, MCM6, MCM8, MCOLN1,
MCOLN2, MCRIP2, MCTP1, MCTP2, MCU, MDGA1, MED20, MED26, MED29, MEFV, MEPCE, METTL13, METTL26, MEX3D, MFHAS1, MFNG, MFSD12, MFSD2B, MGAT3, MICA, MICB, MID1, MIEN1, MIER3, MIF,
MIF4GD, MIMS1, MIOS, MLF1, MLLT3, MME, MMP25, MMP8, MMP9, MMRN1, MNDA, MOAP1, MOB2, MOBP, MON1A, MOSPD1, MPDU1, MPHOSPH9, MPO, MPZ, MROH6, MRPL1, MRPL12, MRPL15, MRPL2,
MRPL22, MRPL30, MRPL36, MRPL49, MRPL55, MRPS27, MRPS28, MRPS35, MRRF, MS4A1, MS4A14, MSANTD1, MSC, MST1R, MT1X, MT2A, MT3, MTERF1, MTHFD2L, MTHFS, MTSS2, MVB12A, MVB12B, MX1, MX2,
MXD1, MYBL2, MYCBPAP, MYG1, MYH11, MYL2, MYL3, MYL4, MYLK, MYLK3, MYO1F, MYO1G, MYO7A, MYO9B, MYOCD, MYOM2, MYRIP, MYZAP, MZB1, MZT2A, MZT2B, NAA38, NAA60, NAALAD2, NABP1,
NAGPA, NALF1, NAMPT, NANOS1, NAP1L5, NBEAL2, NCAPD3, NCAPG2, NCEH1, NCF1, NCF1B, NCF1C, NCF2, NCKAP1L, NCOA7, NDOR1, NDUFAF6, NDUFB7, NDUFS8, NFAM1, NFATC2, NFE2L3, NFIL3, NFKB2, NFKBIB,
NFKBID, NFKBIZ, NFU1, NHLRC4, NHSL1, NIBAN3, NKAIN2, NKG7, NLK, NLRC4, NLRC5, NLRP12, NLRP3, NME1-NME2, NME2, NME2P1, NME8, NMNAT2, NMRAL1, NOC3L, NOC4L, NOCT, NOD2, NOL4L, NOP10,
NOS1AP, NOS3, NPAS4, NPFF, NPY1R, NPY5R, NR2F1, NR4A1, NR4A2, NR4A3, NRGN, NRN1L, NSMCE1, NTM, NTNG2, NTPCR, NTRK1, NUDCD2, NUDT10, NUDT11, NUDT14, NUP210, NUP88, NUP98, OAS2,
OASL, OGFOD2, OGFOD3, OLA1, OLFM2, OLFM4, OLR1, OPCML, ORAI2, ORM1, ORM2, OSCP1, OSER1, OSR1, OXSM, P2RX1, P2RX5, P2RX7, P2RY13, PABIR3, PADI2, PADI4, PAFAH1B3, PAK1, PAK1IP1,
PALLD, PALM2AKAP2, PAOX, PAPOLG, PAQR9, PARD6A, PARD6G, PARP1, PARVB, PARVG, PAWR, PAX1, PCBP3, PCDH15, PCDH17, PCDH7, PCDHA13, PCDHB6, PCED1B, PCGF5, PCP4L1, PCYT2, PDE4B, PDIK1L, PDLIM3,
PDP2, PDZD7, PEAR1, PECR, PEDS1, PEDS1-UBE2V1, PEG10, PELI3, PERM1, PEX16, PEX3, PF4, PF4V1, PGAM1, PGAM4, PGAP1, PGAP6, PGD, PGGHG, PGPEP1, PHF12, PHLDA2, PHOSPHO1, PIGA, PIGQ,
PIGX, PIK3AP1, PIK3CD, PIK3CG, PIK3R2, PIK3R5, PIP5K1B, PITPNC1, PITPNM2, PKHD1L1, PKMYT1, PKNOX1, PKNOX2, PLA1A, PLA2G4B, PLA2G5, PLAC8, PLB1, PLCB2, PLCG2, PLCXD2, PLCXD3, PLD5, PLEK, PLEKHA2,
PLEKHA6, PLEKHG1, PLEKHG2, PLEKHO1, PLEKHO2, PLK1, PLLP, PLP1, PLXNB1, PLXNC1, PML, PNKP, PNMT, PNP, PNPT1, POLD1, POLD3, POLM, POLR2M, POLR3B, POP7, POPDC2, POT1, PPARA, PPBP,
PPFIA2, PPIF, PPIL6, PPM1F, PPP1R12A, PPP1R12B, PPP1R15A, PPP1R15B, PPP1R16B, PPP1R2, PPP1R2B, PPP1R2P1, PPP6R1, PPT2, PRAM1, PRDM1, PRDM15, PRDM16, PRDM8, PRDX5, PRG2, PRKAA2, PRKCB, PRKG1, PRMT9,
PRODH, PROX1, PRPF31, PRPH, PRPS2, PRSS27, PRTN3, PRX, PRXL2B, PSD4, PSEN2, PSG1, PSG3, PSG4, PSG6, PSG7, PSG8, PSG9, PSMB9, PTAFR, PTCD1, PTCH2, PTCHD1, PTER, PTGER4,
PTGFRN, PTGS2, PTHLH, PTN, PTPN6, PTPN7, PTPRC, PTPRCAP, PTPRJ, PTRH1, PTRHD1, PUM3, PXMP2, PYCARD, PYCR3, PYHIN1, QPCTL, QPRT, QRICH2, R3HDM4, RAB11FIP3, RAB1B, RAB1C, RAB20, RAB31,
RAB36, RAB38, RAB3A, RAB3C, RAB3IP, RAB40A, RAB40AL, RAB40B, RAB43, RAB44, RAB8B, RAB9B, RAC2, RAD18, RAD51C, RAD54B, RALB, RALGPS2, RALY, RANBP17, RAPGEF4, RARRES2, RASAL3, RASGRF2, RASGRP4,
RASL10A, RASSF2, RBBP8, RBM12, RBM18, RBM20, RBM38, RBM4B, RBM7, RBPMS, RBPMS2, RCAN1, RCAN2, RCBTB1, RCSD1, REC8, RECQL4, RELB, RENBP, RETN, REV3L, RFC5, RFESD, RFX1, RFX7,
RGS11, RGS12, RGS14, RGS4, RGS6, RGS7BP, RHAG, RHBDF2, RHCE, RHD, RHNO1, RHOG, RHOH, RHPN1, RINL, RIPK3, RIPOR2, RIPOR3, RMI2, RNASEH2C, RND1, RNF122, RNF123, RNF148, RNF166,
RNF180, RNF182, RNF185, RNF19A, RNF220, RNF44, RNFT2, RNLS, ROGDI, ROPN1L, ROR1, RPE, RPEL1, RPIA, RPP38, RPP40, RPS6KA1, RPUSD1, RRAD, RRM2, RRP36, RSAD2, RSPO3, RTL5, RTL8A,
RTL8B, RTL8C, RTN1, RTP4, RUMY1, RUMY2, RUMY3, RUMY4, S100A8, S100A9, S1PR5, SALL4, SAMD3, SAP18, SAPCD1, SARDH, SASH3, SBSN, SCAMP3, SCML4, SCN1B, SCN4A, SCN4B, SCNN1B, SCUBE3,
SDC1, SDC3, SEC14L4, SECTM1, SELE, SELP, SELPLG, SEMA4A, SEMA4D, SEMA4G, SEMA5A, SEMA6B, SEMA7A, SEPSECS, SEPTIN4, SERPINB9, SERPINF2, SERTAD1, SFMBT2, SFR1, SFXN2, SGCA, SH2B2, SH2D3C, SH2D4A,
SH3BGR, SH3BP1, SH3GL1, SH3TC1, SH3TC2, SHANK2, SHANK3, SHARPIN, SHB, SHC2, SHCBP1, SHISAL2A, SHOC2, SIGIRR, SIGMAR1, SIK1, SIMC1, SIPA1, SIPA1L3, SIRT6, SKA1, SLA, SLC10A6, SLC11A1, SLC12A1,
SLC12A9, SLC13A4, SLC15A3, SLC16A12, SLC16A14, SLC16A6, SLC16A9, SLC1A3, SLC20A2, SLC22A3, SLC25A14, SLC25A25, SLC25A42, SLC25A44, SLC26A11, SLC27A3, SLC29A2, SLC29A3, SLC2A14, SLC2A3, SLC35B1, SLC35F2, SLC39A4, SLC45A4, SLC4A1,
SLC52A1, SLC52A2, SLC52A3, SLC67A2, SLC6A16, SLC6A17, SLC6A8, SLC6A9, SLC75A1, SLC7A7, SLC7A8, SLC7A9, SLC8A1, SLC9A5, SLFN12, SLFN12L, SLFN14, SLIT3, SLITRK4, SLX9, SMAD9, SMAP1, SMAP2, SMARCC1, SMDT1,
SMG6, SMIM8, SMPD3, SMURF2, SNCA, SNRPD1, SNX16, SNX20, SNX30, SOCS3, SORL1, SOX12, SOX15, SOX17, SOX7, SP140, SP140L, SPAG1, SPAG5, SPATA22, SPATA2L, SPDYA, SPEG, SPESP1, SPI1,
SPINT1, SPINT2, SPN, SPNS2, SPOCK2, SPRED3, SPRING1, SPRR3, SPSB4, SPTA1, SPTB, SPTLC3, SRD5A3, SRF, SRGN, SRL, SRPK3, SRSF2, SS18L2, SSTR2, SSX2IP, ST3GAL2, ST6GALNAC2, ST8SIA6, STAB2,
STARD10, STARD3, STARD5, STAU2, STC1, STIL, STIM1, STK11, STOX2, STX7, STXBP2, STXBP6, SUGP1, SULT1B1, SULT1C3, SULT1C4, SUOX, SUPT3H, SURF6, SUSD1, SUV39H1, SVBP, SVIL, SYCE1L, SYCP2,
SYK, SYNDIG1, SYNDIG1L, SYNE2, SYNJ1, SYNPO2, SYTL1, TACC3, TAF10, TAF4, TAGAP, TAL1, TAMALIN, TANC2, TAP1, TATDN3, TBC1D10C, TBC1D25, TBC1D31, TBC1D9, TBKBP1, TBL3, TBX18, TBXAS1, TC2N,
TCEAL1, TCEAL3, TCEAL5, TCF19, TCIM, TCOF1, TDP1, TEAD2, TEAD3, TEAD4, TEC, TECPR1, TECPR2, TECR, TEK, TENT5C, TFF3, TFPI2, TGFB2, TGM1, TGM3, THBD, THEMIS2, THG1L, THOP1,
THRA, THRB, THSD4, THSD7A, THSD7B, THTPA, THUMPD3, TICAM2, TICRR, TIE1, TIMM10, TIMM17B, TIMM29, TJAP1, TLE3, TLL1, TLR1, TM4SF1, TM6SF1, TMC4, TMCC1, TMCC2, TMEM102, TMEM108, TMEM132A,
TMEM141, TMEM164, TMEM200A, TMEM203, TMEM216, TMEM254, TMEM255A, TMEM35A, TMEM53, TMEM69, TMEM70, TMEM71, TMEM74B, TMEM81, TMEM86A, TMEM87B, TMPRSS11D, TMPRSS5, TNF, TNFAIP2, TNFAIP3, TNFAIP8, TNFRSF10A, TNFRSF10B, TNFRSF10C,
TNFRSF10D, TNFRSF12A, TNFRSF13B, TNFRSF1B, TNFSF12, TNFSF12-TNFSF13, TNIP3, TNMD, TNNC1, TOMM5, TOP1MT, TOR2A, TOR4A, TOX, TP53BP2, TP53INP2, TP73, TPM2, TPM4, TPMT, TPPP2, TPST2, TPX2, TRADD, TRAF3IP3,
TRAF7, TRDN, TREML1, TRIB1, TRIM10, TRIM41, TRIM50, TRIM58, TRIM62, TRIM69, TRIM9, TRIP13, TRIT1, TRMT10A, TRPM2, TRPV2, TRUB1, TSC22D2, TSHR, TSHZ2, TSPAN32, TSPO2, TSPYL2, TSTD1, TTC12,
TTC5, TTLL1, TTLL4, TTLL7, TTYH3, TUB, TUBB1, TWIST1, TWNK, TYMS, UBALD1, UBALD2, UBASH3B, UBE2A, UBE2E3, UBE2K, UBE2L6, UBE2Q1, UBE2S, UBN1, UBR7, UBTD1, UCHL3, UCN, UPF3B,
UPK3B, USP7, UTP20, VAC14, VANGL2, VAV1, VDR, VEGFC, VEPH1, VGLL3, VIP, VIPR1, VIPR2, VPS16, VPS37B, VPS50, VPS9D1, VRK1, WARS1, WAS, WDFY4, WDR25, WDR37, WDR49, WDR81,
WDR83, WDR83OS, WDSUB1, WFDC2, WFS1, WHRN, WIPF3, WIZ, WNK2, WNK4, WNT10A, WNT2, WRAP53, WSB2, XAB2, XKR6, XKRX, XPNPEP2, YBX3, YJU2, YPEL3, ZBTB12, ZBTB46, ZBTB49, ZC3H12B,
ZC3HC1, ZCCHC10, ZCCHC12, ZCCHC18, ZCRB1, ZDHHC12, ZDHHC15, ZDHHC3, ZFP36, ZFP41, ZFYVE26, ZGLP1, ZKSCAN7, ZNF112, ZNF136, ZNF143, ZNF174, ZNF185, ZNF205, ZNF219, ZNF236, ZNF280C, ZNF333, ZNF346, ZNF366,
ZNF367, ZNF382, ZNF408, ZNF429, ZNF48, ZNF516, ZNF541, ZNF574, ZNF583, ZNF668, ZNF670, ZNF689, ZNF784, ZNF821, ZNF852, ZNF878, ZNF880, ZNG1A, ZNG1B, ZNG1C, ZNG1E, ZNG1F, ZSWIM9, ZWINT
